Apoptosis suppressors, FerrDb: gene and evidence
Organism: Homo sapiens
Each line gives the evidence, then the gene.

GOBP: negative regulation of apoptotic process [FANK1 inhibits Apoptosis; go] -> FANK1
GOBP: negative regulation of apoptotic process [PIK3R3 inhibits Apoptosis; go] -> PIK3R3
GOBP: negative regulation of apoptotic process [TP53 inhibits Apoptosis; go] -> TP53
GOBP: negative regulation of apoptotic process [TAF9B inhibits Apoptosis; go] -> TAF9B
GOBP: negative regulation of apoptotic process [NTRK1 inhibits Apoptosis; go] -> NTRK1
GOBP: negative regulation of apoptotic process [WNT1 inhibits Apoptosis; go] -> WNT1
GOBP: negative regulation of apoptotic process [SCX inhibits Apoptosis; go] -> SCX
GOBP: negative regulation of apoptotic process [MT-RNR2 inhibits Apoptosis; go] -> MT-RNR2
GOBP: negative regulation of apoptotic process [NOTCH1 inhibits Apoptosis; go] -> NOTCH1
GOBP: negative regulation of apoptotic process [CDKN1B inhibits Apoptosis; go] -> CDKN1B
GOBP: negative regulation of apoptotic process [SYVN1 inhibits Apoptosis; go] -> SYVN1
GOBP: negative regulation of apoptotic process [WNK3 inhibits Apoptosis; go] -> WNK3
GOBP: negative regulation of apoptotic process [IFI6 inhibits Apoptosis; go] -> IFI6
GOBP: negative regulation of apoptotic process [WNT4 inhibits Apoptosis; go] -> WNT4
GOBP: negative regulation of apoptotic process [SEMA5A inhibits Apoptosis; go] -> SEMA5A
GOBP: negative regulation of apoptotic process [PRAME inhibits Apoptosis; go] -> PRAME
GOBP: negative regulation of apoptotic process [NEUROD1 inhibits Apoptosis; go] -> NEUROD1
GOBP: negative regulation of apoptotic process [PRAMEF19 inhibits Apoptosis; go] -> PRAMEF19
GOBP: negative regulation of apoptotic process [PRAMEF14 inhibits Apoptosis; go] -> PRAMEF14
GOBP: negative regulation of apoptotic process [HDAC1 inhibits Apoptosis; go] -> HDAC1
GOBP: negative regulation of apoptotic process [RIPK1 inhibits Apoptosis; go] -> RIPK1
GOBP: negative regulation of apoptotic process [NKX3-2 inhibits Apoptosis; go] -> NKX3-2
GOBP: negative regulation of apoptotic process [UFM1 inhibits Apoptosis; go] -> UFM1
GOBP: negative regulation of apoptotic process [NONO inhibits Apoptosis; go] -> NONO
GOBP: negative regulation of apoptotic process [SH3RF2 inhibits Apoptosis; go] -> SH3RF2
